Relations of Homo sapiens SGMS2 in curated interaction databases, through Pathway Commons

SGMS2 interacts with AKAP5 (IntAct/BioGRID) [PMID 26496610]; CENPO (IntAct/BioGRID) [PMID 26496610]; CTSA (BioGRID) [PMID 32296183]; CX3CL1 (BioGRID) [PMID 33961781]; GPX8 (IntAct/BioGRID) [PMID 32296183]; KIF2C (IntAct/BioGRID) [PMID 26496610]; LMNA (BioGRID) [PMID 24623722]; LPAR3 (IntAct/BioGRID) [PMID 32296183]; TMPO (IntAct/BioGRID) [PMID 26496610]; VAMP1 (IntAct/BioGRID) [PMID 32296183]; VIRMA (BioGRID) [PMID 29507755]; ZFPL1 (IntAct/BioGRID) [PMID 32296183].